# UAC codon-amino acid adaptor activity

Organism: Candida dubliniensis CD36
Source: Gene Ontology annotations
Aspect: molecular function
Evidence codes: ISM sequence model

A triplet codon-amino acid adaptor activity that recognizes a UAC codon.

Genes annotated directly (4):
- tY(GUA)1: enables, ISM PMID:9023104
- tY(GUA)2: enables, ISM PMID:9023104
- tY(GUA)3: enables, ISM PMID:9023104
- tY(GUA)4: enables, ISM PMID:9023104

Identifier: GO:0033410
Synonyms: TAC codon-amino acid adaptor activity
Parent terms: is a triplet codon-amino acid adaptor activity
